Organism: Homo sapiens
Source: miEAA, NPInter mature

microRNAs (9):
- hsa-miR-1251-5p
- hsa-miR-139-3p
- hsa-miR-140-3p
- hsa-miR-216a-3p
- hsa-miR-217-5p
- hsa-miR-3681-3p
- hsa-miR-376c-3p
- hsa-miR-665
- hsa-miR-7153-5p

microRNA set: AC083884.8
